piRNA transcription
Homo sapiens, Gene Ontology annotations

The cellular synthesis of Piwi-interacting RNA piRNAs, a class of 24- to 30-nucleotide RNA derived from repeat or complex DNA sequence elements and processed by a Dicer-independent mechanism.

Identifier: GO:0140541
Synonyms: Piwi-associated RNA transcription; PIWI-interacting RNA transcription
Parent terms: is a DNA-templated transcription
Aspect: biological process
Evidence codes: IBA biological aspect of ancestor; IEA electronic annotation; ISS sequence or structural similarity

Genes annotated directly (1):
- BTBD18 (BTB domain containing 18): involved in, ISS; IBA; IEA
